negative regulation of negative chemotaxis
Macaca mulatta, Gene Ontology annotations

Any process that stops, prevents, or reduces the frequency, rate or extent of the directed movement of a motile cell or organism towards a lower concentration in a concentration gradient of a specific chemical.

Identifier: GO:0050925
Synonyms: down regulation of negative chemotaxis; down-regulation of negative chemotaxis; downregulation of negative chemotaxis
Parent terms: is a negative regulation of chemotaxis; is a regulation of negative chemotaxis
Regulates: negatively regulates negative chemotaxis
Aspect: biological process
Evidence codes: IEA electronic annotation

Genes annotated directly (3):
- ROBO1 (roundabout guidance receptor 1): involved in, IEA
- ROBO2 (roundabout guidance receptor 2): involved in, IEA
- ROBO3 (roundabout guidance receptor 3): involved in, IEA
